# ZNF48 (zinc finger protein 48)

Organism: Homo sapiens
Source: DoRothEA, low-confidence levels D and E
Confidence scale: A (highest, curated) to E (lowest, predicted from motifs or co-expression)

Confidence E, positive mode of regulation (483):
AAMP, AAR2, ABCA3, ABCD1, ABHD8, ABT1, ACTL10, ACTR1A, ACTR1B, ADCK2, ADGRL1, ADPRS, ADRM1, AGFG2, ALKBH4, ALKBH5, AMIGO1, ANKRD52, ANKRD54, AP2M1, AP3D1, AP5B1, APBB1, APEH, APEX2,
ARFGAP2, ASB1, ASB13, ASB6, ATG16L1, ATG9A, ATP13A2, ATP6V0D1, ATP6V0E2, ATXN7L3, B3GALT6, B3GNT5, B4GAT1, BAHD1, BAP1, BCL7B, BCL9, BLOC1S3, BLOC1S4, BORCS6, BRD3OS, BRMS1, BRPF1, C11orf68, C1orf216,
C22orf23, C2CD2L, C6orf47, C8orf58, CACFD1, CAMTA2, CANT1, CBX6, CBX7, CCAR2, CCDC106, CCDC71, CCDC92, CCNQ, CD2BP2, CDC34, CDCA4, CDIPT, CDR2L, CENPB, CEP170B, CHD4, CHMP1A, CHMP6, CHMP7,
CHPF2, CHST10, CLBA1, CNP, CNPPD1, COASY, COMMD5, CREB3, CTDP1, CTDSP1, CTDSP2, CUEDC2, CYB5R1, DAB2IP, DAXX, DCTN2, DCTPP1, DDA1, DDX54, DEAF1, DEF8, DGCR2, DGCR8, DHX30, DNAAF5,
DNAJB12, DNAJC5, DOLK, DPF2, DRAP1, DTNBP1, EDC3, EEF2KMT, EEFSEC, EID2, EIF1AD, EIF2B4, EIF3B, EIF4ENIF1, EIF4H, ELAC2, ELOF1, ELP3, ELP5, ENTREP3, EPHB4, ERGIC3, ERI3, ESRRA, ESS2,
EXOSC4, EXTL3, FADD, FAM32A, FAM89B, FASTKD4, FBRS, FBXW4, FIZ1, FKBPL, FLOT2, FOXK2, FOXP4, FTSJ3, FXR2, GFER, GIT1, GNA11, GORASP2, GPAA1, GPANK1, GPATCH3, GPCPD1, GPKOW, GPN2,
GRB2, GRK6, GRWD1, GSK3A, GTF2F1, GUCD1, H2AX, HDAC3, HIRA, HNRNPUL2, HPS6, HRAS, HS1BP3, IFFO2, ILRUN, IMP3, IMP4, INTS15, INTS5, IP6K1, IQCE, IRF2BP1, ISY1, JADE2, JAGN1,
JMJD4, JMJD8, KAT8, KCTD11, KCTD2, KDM1A, KEAP1, KIAA0513, KIAA2013, KIF1C, KLC2, KLHDC3, KLHL26, KLHL42, KMT5A, KRABD3, LRRC42, LRRC47, LRWD1, LSM10, LYPLA2, LZTS3, MAF1, MAGEF1, MANBAL,
MAP1S, MAP7D1, MARCHF9, MAZ, MBD3, MCAT, MCOLN1, MED19, MED22, MEN1, MEPCE, MGAT3, MICALL1, MLF2, MLST8, MOB3A, MON1A, MRGBP, MRM2, MRM3, MRPL10, MRPL4, MRPL49, MRPS17, MRPS2,
MRPS26, MUL1, MYG1, NABP2, NACC2, NAXD, NCBP2AS2, NCS1, NELFB, NF2, NINJ1, NOB1, NOC2L, NPLOC4, NRSN2, NT5C3B, NUDC, ORAI2, OTUD5, P3H4, PARD6A, PARS2, PCNX3, PDXP, PELI3,
PFDN6, PGAP6, PGP, PHF23, PI4KA, PIGQ, PIP4K2C, PIP5K1C, PKN1, PLEKHM1, PLEKHO1, PMPCA, PNPLA6, POLD1, POLDIP3, POLR2C, POLR3H, POLRMT, POMGNT1, POMGNT2, POP7, PORCN, POU6F1, PPM1G, PPP1R13B,
PPP1R9B, PPP2R1A, PPP2R5D, PPP5C, PPP6R1, PQBP1, PRCC, PRDM11, PROB1, PRPF19, PRPF31, PRRT3, PSKH1, PSMD4, PSMG3, PTDSS2, PTGES2, PUF60, PYGO2, PYM1, R3HCC1, RAB11FIP3, RAB11FIP5, RAB3D, RAI1,
RANBP3, RANGRF, RASD2, RAVER1, RBM15B, RBM38, RCC1L, RDH14, REPIN1, RETREG2, RIC8A, RILPL1, RIOX1, RMND5B, RNF113A, RNF121, RNF167, RNF216, RNF220, RNF25, RNF26, RNF40, RNPS1, RPS6KA4, RPTOR,
RPUSD1, RPUSD2, RRP36, RTCB, RTL10, RTL8B, SAE1, SALL2, SART1, SCAF1, SCAMP3, SCYL1, SDHAF1, SDHAF2, SENP3, SERGEF, SETD1A, SETD1B, SF3B2, SF3B4, SGTA, SIVA1, SLC10A3, SLC25A38, SLC27A4,
SLC35A2, SLC35B2, SLC4A2, SLC52A2, SLC61A1, SMG5, SMYD5, SNAP47, SNAPC2, SNPH, SNRPB, SNX11, SNX17, SOX12, SPATA2L, SPINDOC, SPSB2, SRF, SRP68, STOML2, STUB1, SURF2, SYDE1, SZRD1, TAB1,
TADA3, TAF6, TAF6L, TATDN2, TBC1D10B, TBC1D25, TBCC, TBL3, TCOF1, TECPR2, TESK1, TGIF2, THAP11, THAP4, THAP7, TIGD5, TIMM22, TIMM29, TIPE1, TLE5, TMEM102, TMEM109, TMEM115, TMEM127, TMEM129,
TMEM186, TMEM198, TMEM203, TMEM208, TNRC18, TOLLIP, TRAPPC3, TRAPPC4, TRIM11, TRIM28, TRIM39, TRIM47, TRMT61A, TSR3, TSSC4, TUBG1, TUSC2, TXLNA, UBE2I, UBE2J2, UBE2M, UBL4A, UBOX5, UBTF, UBXN6,
UCK1, UFSP1, UNC119B, UQCC4, UROD, USP27X, USP5, VAC14, VPS18, VPS26B, VPS4A, VPS72, WDR46, WDR5, WIPI2, WIZ, YKT6, YY1, ZBTB22, ZBTB39, ZBTB42, ZBTB45, ZBTB7A, ZC3H10, ZCCHC24,
ZDHHC16, ZER1, ZMYND19, ZNF142, ZNF174, ZNF213, ZNF219, ZNF319, ZNF32, ZNF324, ZNF324B, ZNF354A, ZNF398, ZNF408, ZNF574, ZNF579, ZNF584, ZNF628, ZNF629, ZNF653, ZNF687, ZNF71, ZNF747, ZNF768, ZNF777,
ZNF778, ZNF786, ZNF853, ZNF865, ZNHIT2, ZNRD2, ZSCAN16, ZSWIM9
